Organism: Schizosaccharomyces pombe
Source: PomBase single-locus phenotype annotations

Genes whose perturbation gives this phenotype (4):
- bfr1 (plasma membrane brefeldin A efflux transporter Bfr1): bfr1+ (wild_type, Overexpression, cell growth assay) PMID:9532803; bfr1+ (wild_type, Overexpression, cell growth assay) PMID:7883711
- int6 (translation initiation factor): int6+ (wild_type, Overexpression, cell growth assay) PMID:11071922
- pap1 (DNA-binding transcription factor, oxidative stress-responsive Pap1/Caf3): pap1+ (wild_type, Overexpression, cell growth assay) PMID:9532803; pap1+ (wild_type, Overexpression, cell growth assay) PMID:11071922
- rpn11 (proteasome regulatory particle lid subunit RPN11): rpn11+ (wild_type, Overexpression, cell growth assay) PMID:9532803

Phenotype: resistance to actinomycin D
An increased chemical resistance phenotype observed in the vegetative growth phase of the life cycle in which cells grow in the presence of a higher concentration of actinomycin D than normal.
Identifier: FYPO:0000831
Synonyms: resistance to actinomycin D during vegetative growth; resistant to actinomycin D
Parent terms: is a increased resistance to chemical during vegetative growth
